Set: MP:0004613 fusion of vertebral arches
Species: Mus musculus
Database: Enrichr library MGI Mammalian Phenotype 2017
Set type: genes associated with a phenotype

Genes (22):
Gli3 Dnase1l2 Myf5 Fgf9 Tshz1 Vangl2 Aff3 Wdr37 Lrig1 Hes7 Mesp2 Dnm3os Arpc1b Rara Cdx1 Lhcgr Tbx6 Kat14 T Rarg Cbx5 Rarb
